adult DM2 lineage clone
Drosophila melanogaster, Alliance of Genome Resources curated wild-type expression

A clone of neurons in the adult brain, all of which develop from neuroblast DM2.

Identifier: FBbt:00050122
Synonyms: adult DM2 lineage clone; adult DPMpm1 lineage clone; clonal unit DM2
Parent terms: is a neuroblast lineage clone; is a anterior ectoderm derivative; part of adult
Child terms with annotated genes: adult DM2 lineage neuron (1)

Genes expressed here (1):
- ple (pale): (adult stage, in situ reporter) PMID:27618265

Further genes annotated to more specific terms (1):
- fru (fruitless)
